Organism: Homo sapiens
Source: miEAA, NPInter mature

microRNAs (7):
hsa-miR-186-3p, hsa-miR-30b-3p, hsa-miR-30d-3p, hsa-miR-30e-3p, hsa-miR-412-3p, hsa-miR-433-3p, hsa-miR-877-3p

microRNA set: LACE1
